Organism: Mus musculus
Source: TFLink, small-scale evidence

Targets (2):
- Nanog (Nanog homeobox): inferred by curator [TRRUST]; PMID 29087512, 24803390
- Nkx2-2 (NK2 homeobox 2): inferred by curator [TRRUST]; PMID 29087512, 17202186

Transcription factor: Tle3 (transducin-like enhancer of split 3)
